microRNA set: cocaine binding (GO:0019811)
Species: Mus musculus
Database: miEAA, GO Annotations indirect mature

microRNAs (1):
mmu-miR-16-5p
